GOBP_NEGATIVE_REGULATION_OF_TYPE_II_INTERFERON_PRODUCTION
Homo sapiens, MSigDB 2026.2.Hs, GO biological process

negative regulation of type II interferon production

Exact source: GO:0032689

Members (38):
- AXL (AXL receptor tyrosine kinase)
- C1QBP (complement C1q binding protein)
- CD274 (CD274 molecule)
- CR1 (complement C3b/C4b receptor 1 (Knops blood group))
- DDIT3 (DNA damage inducible transcript 3)
- FOXP3 (forkhead box P3)
- GAS6 (growth arrest specific 6)
- HAVCR2 (hepatitis A virus cellular receptor 2)
- HLA-DRB1 (major histocompatibility complex, class II, DR beta 1)
- HMGB1 (high mobility group box 1)
- IL19 (interleukin 19)
- IL20RA (interleukin 20 receptor subunit alpha)
- IL20RB (interleukin 20 receptor subunit beta)
- IL33 (interleukin 33)
- IL33R (interleukin 33 receptor)
- IL36RN (interleukin 36 receptor antagonist)
- INHA (inhibin subunit alpha)
- INHBA (inhibin subunit beta A)
- IRGM (immunity related GTPase M)
- LAPTM5 (lysosomal protein transmembrane 5)
- LGALS9 (galectin 9)
- LGALS9B (galectin 9B)
- LGALS9C (galectin 9C)
- LILRB1 (leukocyte immunoglobulin like receptor B1)
- LILRB4 (leukocyte immunoglobulin like receptor B4)
- MIR24-1 (microRNA 24-1)
- MIR708 (microRNA 708)
- NR1H4 (nuclear receptor subfamily 1 group H member 4)
- PDCD1LG2 (programmed cell death 1 ligand 2)
- PRNP (prion protein (Kanno blood group))
- RARA (retinoic acid receptor alpha)
- SLAMF1 (signaling lymphocytic activation molecule family member 1)
- TLR4 (toll like receptor 4)
- TNFSF4 (TNF superfamily member 4)
- VSIR (V-set immunoregulatory receptor)
- XCL1 (X-C motif chemokine ligand 1)
- ZC3H12A (zinc finger CCCH-type containing 12A)
- ZNF683 (zinc finger protein 683)
